# GO0003841 1 acylglycerol 3 phosphate o acyltransferase activity

Organism: Mus musculus
Source: miEAA, miRWalk GO mature

microRNAs (4):
- mmu-miR-425-5p
- mmu-miR-26a-5p
- mmu-miR-124-3p
- mmu-miR-24-3p
